POMC (Homo sapiens): relations recorded in MSigDB transcription factor motif sets

POMC has its expression controlled by REST; STAT1; TCF3; VSX1.